Cavitation
Homo sapiens, DisGeNET, all sources

UMLS: C1510420
Class: Anatomical Abnormality

Score below 0.1, mostly text-mined (47):
LYZ, ALB, EGFR, GAST, GALNS, TNF, PAGR1, ALK, BMP6, TSPO, CDH11, CEACAM5, CHRM3, CRP, CSF2, CSF3, EGF, FUS, GFAP, GRM1, HIF1A, LALBA, LAMC2, MMP1, MMP8,
MMP9, NEFL, PAEP, PLXNA2, RIEG2, ROS1, RPE, SLC11A1, TCOF1, VEGFA, PRG4, ARPP21, SYNE1, DCPS, CD274, TREM1, LAMTOR1, SLURP1, WFDC1, ASRGL1, FBXO11, COL22A1
